Kinase: CDKL1 (cyclin dependent kinase like 1)
Species: Homo sapiens
Database: KEA3, ARCHS4.coexp library
Content: genes co-expressed with the kinase across public RNA-seq samples

Co-expressed genes (300):
ZNF546 MARVELD2 ZNF578 TRPM4 SIAE TIPE1 TLCD2 SDC3 FMR1 KCNMB1 BROX ZNF268 ALG14 ZDHHC15 RPSAP48 TRMT9B GTF2IRD2 PXYLP1 ZNF397 ANKRD13D HES7 ZNG1C MIA2 CRPPA FBXO48
ADAMTS18 AICDA BCL10 PCDHB1 MARVELD3 RBM22P2 DPP6 PPARA PCNX2 NPFFR1 MAPKBP1 SRGAP2B CICP27 GCM1 USP27X SERAC1 MYO15A TMEM40 PCSK6 RSRC1 PPM1N ZBTB20 CACNA1A CELF5 DNASE1
CCDC122 KIR3DX1 SH2D3A TRIM41 WHAMMP3 CRB1 MPV17L ZNF556 ZNF70 SLITRK5 HNRNPA1P54 ERCC4 SFI1 OPRD1 ZNF414 MCF2L2 TRIM72 WTIP RAB2B ZNF66 CCDC125 UBTFL9 COMMD4 ZNF333 LYPD4
RNASEH2B PDZD7 RIPPLY3 GSTO2 NIFKP4 ZNF527 PARD6B USHBP1 FGF8 LIPH SPATA4 MYO3B CFAP251 AP4S1 GDPGP1 METTL16 RPLP0P2 ZBTB8B SSH1 KLHL33 U2AF1L4 TIAL1 BPNT1 PITX1 CHST5
RREB1 HCAR1 KCNJ3 XPNPEP3 FANCD2 ZSWIM1 FAM221A VDAC1P8 TFAP4 FGF18 TIMM50 SPATA17 VRK3 ZNF200 PDE11A OLA1P3 HINT3 CTSLP2 HTN1 PDGFA MSX1 ZC2HC1C ZNF774 SCUBE1 TRIML2
CACNA1D MIGA1 PCBD2 RILPL1 KLHL30 TTC39C NTNG1 ASPA PTGIR SCRG1 LRRC37A ARID3A TCF23 POU2F3 SYT14 FIS1 HOOK2 LMO3 MAS1 F2RL3 USF1 ZNF100 FUT2 SCLY EMP2
SYCP3 ZNF493 EMX2 INO80C NEK8 GBP1P1 ZBTB8A RGS9 ZNF506 ZNF688 RAD52 TAF8 DMAC2L IFNL3P1 ASB3 METTL2A ZNF483 SLC60A2P1 RPS3AP46 RPS6KA6 EXOSC6 GPR85 DCAKD CA5A SNX18P24
FBXL17 ZNF891 SHISA9 DLEU1 RPL6P21 CEP43 RHD ANKS1B ADNP HMGN1P14 NEK5 SULT1A1 LRTM1 HS3ST1 FAM124A GAN AFMID SLC30A7 CNR2 ATXN3 TBXA2R PPIE SAMD12 CSF2RA SYT12
CCNDBP1 MON1B OSBPL6 TTC7B LANCL3 ZNF713 PKD1L2 ANKS4B ARHGAP44 FADS3 IBA57 PIGX DR1 CFAP69 GP6 CPEB1 NUGGC LRRC74B RPS2P45 SLITRK2 WNT3 BEND2 EFR3B SUZ12P1 TOX4
CCNC DAW1 KIAA1210 BTBD7P1 MIR1915HG NAALADL2 UBTFL11 TCEANC2 KLLN ZNF652 MYOG CD47 KRTAP5-4 TRAPPC3L MEMO1 ZBTB25 NABP1 ZNF320 RPGRIP1 ZYG11A MARCKSL1P2 BCDIN3D STPG1 GON4L H2BC26
ARIH1 ZNF793 FAM76A FKBP9P1 TNFSF13B NOG MORN3 RAB12 HTATSF1P1 ADRB1 TSPAN10 SLC26A4 MOGAT3 TPH2 DCUN1D3 PLAG1 SLC25A48 GPR35 SNX18P14 GPLD1 ZNF284 PPIAL4G SENP2 GPATCH2 MTHFD2P1
MS4A10 OR8B5P HAUS5 FAM110D METTL21A LDAF1 RAD54L2 CDC42SE1 WBP2NL KXD1 NOVA2 WHAMMP2 ZNF969P PPIL6 PGBD4 CHST12 SHOX DNAJB5P1 DNAL1 LPIN3 CELF4 CYCSP35 ZNF557 PIAS2 ZNF26
